Thalamus cell, Brain
Mus musculus, CellMarker 2.0

Papers: Single-cell transcriptomic analysis of mouse neocortical development. Nature communications 2019 (PMID 30635555)
Tissue: Brain
Condition: normal

Marker genes (2):
- Syt13 (synaptotagmin XIII): experiment (PMID 30635555)
- Tcf7l2 (transcription factor 7 like 2, T cell specific, HMG box): experiment (PMID 30635555)
